Organism: Homo sapiens
Source: Harmonizome dataset HMDB Metabolites of Enzymes
Set type: metabolite
Association: protein-metabolite associations by manual literature curation
Measurement: association by literature curation

Genes (34):
APOA1, APOA4, APOA5, APOB, APOC3, APOE, CD36, CEL, CES1, CETP, CPT1A, CPT1B, CPT2, DGAT1, DGAT2, LIPA, LIPC, LIPE, LIPF, LIPG, LPL, MGLL, MOGAT1, MOGAT2, MOGAT3,
MTTP, P4HB, PLB1, PNLIP, PNLIPRP1, PNLIPRP2, PNPLA3, PNPLA4, SLC27A1

Gene set: TG(22:2(13Z,16Z)/20:3n6/18:3(9Z,12Z,15Z))
Link: http://www.hmdb.ca/metabolites/HMDB54524
